Organism: Mus musculus
Source: miEAA, GO Annotations indirect mature

microRNAs (4):
mmu-miR-149-5p mmu-miR-362-5p mmu-miR-136-5p mmu-miR-26a-5p

microRNA set: positive regulation of platelet-derived growth factor receptor-beta signaling pathway (GO:2000588)
